Organism: Homo sapiens
Source: Enrichr library GO Biological Process 2026
Set type: genes annotated to a Gene Ontology biological process
Resource: http://www.geneontology.org/

Genes (17):
ARFGEF1, CDH5, CYRIB, KANK1, KIF20B, KRIT1, LLGL1, LLGL2, PLEKHG3, RACK1, RAP1B, RIPOR2, ROCK1, ROCK2, RUFY3, SHTN1, TEK

Set: Regulation of Establishment or Maintenance of Cell Polarity (GO:0032878)
